Organism: Homo sapiens
Source: miEAA, GO Annotations indirect mature

microRNAs (44):
- hsa-let-7e-5p
- hsa-miR-106b-5p
- hsa-miR-1205
- hsa-miR-1207-5p
- hsa-miR-127-3p
- hsa-miR-1285-3p
- hsa-miR-155-5p
- hsa-miR-194-3p
- hsa-miR-29a-3p
- hsa-miR-30a-5p
- hsa-miR-3153
- hsa-miR-346
- hsa-miR-34a-5p
- hsa-miR-3688-5p
- hsa-miR-3689d
- hsa-miR-375-3p
- hsa-miR-4264
- hsa-miR-4470
- hsa-miR-4514
- hsa-miR-4668-5p
- hsa-miR-4692
- hsa-miR-4763-3p
- hsa-miR-4786-3p
- hsa-miR-4796-3p
- hsa-miR-4797-3p
- hsa-miR-484
- hsa-miR-505-3p
- hsa-miR-5693
- hsa-miR-6134
- hsa-miR-6511b-5p
- hsa-miR-671-5p
- hsa-miR-6733-5p
- hsa-miR-6739-5p
- hsa-miR-676-5p
- hsa-miR-6808-5p
- hsa-miR-6811-5p
- hsa-miR-6815-5p
- hsa-miR-6851-5p
- hsa-miR-6858-3p
- hsa-miR-6865-5p
- hsa-miR-6893-5p
- hsa-miR-7-5p
- hsa-miR-7847-3p
- hsa-miR-940

microRNA set: negative regulation of endoplasmic reticulum calcium ion concentration (GO:0032471)
